Organism: Mus musculus
Source: Gene Ontology annotations
Aspect: molecular function
Evidence codes: IBA biological aspect of ancestor; IDA direct assay; IEA electronic annotation; ISO sequence orthology

Genes annotated directly (1):
- Fcsk (fucose kinase): enables, IDA PMID:14686921; IDA (part of GDP-L-fucose salvage) PMID:14686921; IDA PMID:15694600; IEA; 2 more

GO term: fucokinase activity
Catalysis of the reaction: L-fucose + ATP = beta-L-fucose 1-phosphate + ADP + 2 H+.
Identifier: GO:0050201
Parent terms: is a kinase activity; is a phosphotransferase activity, alcohol group as acceptor
